Organism: Mus musculus
Source: Enrichr library Allen Brain Atlas
Set type: genes expressed above or below the brain average in a brain structure
Resource: http://www.brain-map.org/

Up-regulated or higher (301):
Tcn2, Slc9a2, Arpc5, Lipn, Sh3bp5, Pcdh20, Ptx3, Hunk, Ncor1, Fam107a, Pigh, Lats2, Cpne2, Arhgef26, Nvl, Tspan33, Echdc2, Son, Matn2, Gabra2, Tle3, Npr3, Gmip, Egln2, Pou2af3,
Thbs4, Gmeb1, Cpt1c, Sstr4, Sephs1, Nrp1, Hes1, Ppp1r7, Col4a1, Ptpn1, Tnmd, Gpr101, Unc93a, Ociad2, Thra, Slc50a1, Zdhhc23, Slc9a4, Qtrt1, Kctd6, Ckap2, Vit, Lzic, Ksr1, KIAA2022,
ZNF189, Dok2, Dennd2b, Txndc15, Popdc1, Egln3, Ptov1, Zbtb20, Ccbe1, Pip5k1b, Fbln2, Spag6, Prkag2, Slc12a4, Igfbp4, Arhgap39, Rbm14, Pawr, Crim1, Rgs5, Ralgps2, Gpatch8, Ccnd2, Yeats2, Sipa1l3,
Dscaml1, Gpr161, Myo5b, Crtac1, Lpl, Stard5, C2ORF40, Trpv4, Efna1, Slc8a1, Ltbp4, Traip, Htr3a, Ctsc, Slc44a5, Raver2, Sostdc1, Ube2g2, Chrd, Sh3rf1, Mas1, Ifngr2, Habp2, Cldn2, Esyt2,
Neurod6, Mmd2, Anxa9, Ar, Syce2, Fermt2, Tcf4, Zer1, Npy2r, Pbxip1, Iqgap2, Plxna1, Tceal5, Anxa7, Crls1, Gsto1, Adcy9, Cnih2, Zeb2, Ube2t, Chchd6, SERPINA3, Prlr, Cryl1, Ca12,
Slc19a1, Morc3, Septin9, Top2b, Dock4, Gpam, Arhgef25, Mgat4a, Efna3, Xrcc6, Rnf182, Porcn, Tnfaip8l3, Camk1d, Unc5a, Pdlim5, Grp, Fyb2, Tfr2, Fbxl6, Zxdc, Usp16, Kctd12, Nek1, Usp53,
Chrna7, Thsd4, Rchy1, Rgs14, Recql4, Ust, Kif23, Slc4a7, Zhx3, Syce3, Kcnj6, Tekt4, Ptpru, Wfdc2, Phf20, Snta1, Ly75, Itgbl1, Grik4, Htr6, Gpt2, Slc16a2, Slit2, Calhm5, Ucma,
Arid1b, Pltp, Dio3, Dnali1, Cdh11, Shisa6, Aqp1, Lgals3bp, Tbc1d19, Ngf, Eif2ak3, Mphosph6, Dr1, Elk1, Cidea, Msrb2, Dyrk2, Cd8a, Rxfp3, Lman2l, St6galnac2, Rnf128, Ptprg, Commd1, Pcdh19,
Kpna3, Spink8, Dstn, Tmem72, Tgfb2, Bace2, Fgf2, Grin2a, Slc2a10, Ipo11, Cbl, Foxn2, Cttn, Trpc4, Atxn7l1, Rapgef2, Colgalt1, Gpkow, Gosr1, Uhrf2, Pkp2, Foxd1, Clock, Foxg1, Chst11,
Slc36a2, Adamts14, Kcnj13, Psd3, Homer3, Fgf5, Osbpl6, Dnajc16, Arl15, Tomm34, Stim2, Epha4, Thbs3, Os9, Gabra5, Stc2, Rbm22, Ak4, Eif4e3, Tbcd, Smoc2, Fyn, Slc13a4, Tnrc6c, Bmal2,
Slc35f5, Nr4a3, Grhl1, Slc25a32, Chst2, Siral2, Gtf3c2, Errfi1, Rbm11, Cdc37, Pfn1, Kit, Prkca, Adcy6, Flad1, Cstf2t, Rnft2, Lrp10, Dgkg, Lhx2, Thpo, Zfp277, Akap13, Doc2b, Pcgf1,
Ptp4a2, Arf3, Rrs1, Olfml2b, Galnt17, Cnih3, Klhl3, Mdp1, Fibcd1, Cby3, Rspo1, Actr3, Glrx2, Gse1, Chit1, Cacng8, Zbtb16, Ppp1r15b, Sema3e, Gnptab, KIAA0247, Pde11a, KIAA1598, Dhx33, Ace,
Oca2

Down-regulated or lower (300):
Abcc12, Acap1, Ache, Acly, Acsbg1, Adamts18, Adcyap1, Akap12, Alms1, Ampd2, Amy2b, Ank1, Ankrd34c, Antkmt, Apln, Arhgap36, Arhgef10l, Arhgef15, Arhgef40, Arl10, Armcx6, Atmin, Atoh1, Atp1b3, Avil,
Batf, Bcl2, Blvra, Bpifa3, C6ORF118, C9ORF171, Cacna2d2, Cacng4, Calb2, Camk2d, Capn2, Ccdc82, Ccr6, Cd83, Cdh23, Cdyl2, Cer1, Cideb, Cited1, Clcn5, Cntn5, Cntn6, Col15a1, Col16a1, Coro6,
Cpxm1, Crlf2, Csdc2, Ctnna3, Cyp27a1, Ddah1, Dennd2c, Cit, Dhrs13, Disp1, Dnmbp, Dynlt5, Ebf4, Ece2, Ecel1, Edil3, Egr4, Elovl5, Entpd3, Erg, Esrrg, Exosc3, Fabp12, Fads6, FAM127A,
Fam163a, Fam20c, Fbxo3, Fgf23, Fhod3, Fign, G6pdx, Gabrg1, Gabrq, Gal, Galnt13, Gbx1, Gbx2, Glb1l, Glra1, Glra3, Glra4, Glyat, Gmnn, Golt1a, Gpld1, Gpr139, Gpr153, Gpr6, Gpr65,
Gpr75, Gprc5b, Gpx3, Gpx5, Greb1, Gria4, Grid2ip, Grip2, Gstcd, Gtf2ird1, Haus4, Hcn2, Helq, Hhatl, Hmgcll1, Hsf4, Hus1, Igdcc4, Ildr1, Impdh1, Inpp4b, Inpp5a, Irx4, Isl1, Isyna1,
Itih3, Jam2, Kash5, Kcne5, Kcnh2, Kcnh8, Kcnip4, Kcnt1, Kctd19, Kctd8, Kif5a, Kitl, Klhl1, Klk6, Krt26, Kyat1, Lhfpl3, Lhx5, Llph, LOC100505478, LOC102723899, Lpin1, Lrig1, Lrig3, Lrp2bp,
Lrtm2, Ly6g6d, Mab21l1, Mab21l2, Macroh2a2, Maoa, Map4k2, Mapk12, Ebf3, Marveld3, Mefv, Mid2, Minar1, Mmel1, Mob3b, Mrap2, Msto1, Myo10, Myot, Nanos1, Ncapg2, Nherf2, Myc, Nova1, Npffr2,
Nrg2, Nts, Nudt4, Nxph4, Or52l1, Otp, Pacc1, Pacsin2, Pank2, Pappa, Paqr7, Pbk, Pbx3, Pdp2, Phactr4, Pip5kl1, Plcb4, Plcxd2, Pld1, Pld5, Plp2, Plpp4, Plscr5, Podxl2, Ppp4r1,
Prf1, Prr11, Prr5l, Prss56, Prune2, Ptchd1, Ptgfr, Pmp22, Pym1, Rasa4, Rcan2, Rdh12, Relb, Ret, Ric8b, Rims3, Rassf4, Rnd1, Rnd2, Rnf144a, Rnf152, Rph3a, Rpl12, S1pr2, Samd10,
Samd4, Sat1, Scaper, Scg2, Scrn2, Sele, Sema6d, Septin10, Septin4, SERPINB1, Sftpc, Spp1, Sgpp2, Sh3bgrl2, She, Slc12a3, Slc17a6, Slc18a3, Slc22a2, Slc25a15, Slc25a25, Slc26a3, Slc38a1, Slc39a14, Slc8a3,
Smtnl2, Sox17, Spag5, Spats1, Spint4, Sv2c, Sypl2, Syt2, Syt4, Tapbp, TAS2R41, Tbc1d4, Tcf21, Polk, Tfpi, Th, Tigd2, Tmem121, Tmem145, Tmem41b, Tmod1, Tnfrsf14, Tnfrsf8, Tnnt1, TP63,
Tpo, Tpra1, Traf4, Trim66, Tshz2, Ttc39a, Ttf2, UGT1A4, Usp50, Uts2, Vasp, Vat1, Vav1, Vegfb, Vipr2, Vsig2, Vwa5b2, Vwf, Xkr6, Zbtb7b, Zdhhc22, Zfhx3, Zfp276, Zfp521, Zfp618

Gene set: Field CA2, stratum pyramidale
